# USF2 (upstream transcription factor 2, c-fos interacting)

Organism: Homo sapiens
Source: DoRothEA
Confidence scale: A (highest, curated) to E (lowest, predicted from motifs or co-expression)

Confidence A, negative mode of regulation (1):
- CYP19A1 (cytochrome P450 family 19 subfamily A member 1)

Confidence A, positive mode of regulation (37):
- ABCA1 (ATP binding cassette subfamily A member 1)
- APC (APC regulator of Wnt signaling pathway)
- APOA2 (apolipoprotein A2)
- ATP5F1A (ATP synthase F1 subunit alpha)
- B2M (beta-2-microglobulin)
- BRCA1 (BRCA1 DNA repair associated)
- BRCA2 (BRCA2 DNA repair associated)
- CD2 (CD2 molecule)
- CEACAM1 (CEA cell adhesion molecule 1)
- CEACAM5 (CEA cell adhesion molecule 5)
- CTSB (cathepsin B)
- CTSD (cathepsin D)
- CXCR4 (C-X-C motif chemokine receptor 4)
- CYP1A2 (cytochrome P450 family 1 subfamily A member 2)
- FBP1 (fructose-bisphosphatase 1)
- FCER1A (Fc epsilon receptor Ia)
- FMR1 (fragile X messenger ribonucleoprotein 1)
- HMOX1 (heme oxygenase 1)
- HOXB4 (homeobox B4)
- IGF2R (insulin like growth factor 2 receptor)
- LIPC (lipase C, hepatic type)
- MYH9 (myosin heavy chain 9)
- P4HA1 (prolyl 4-hydroxylase subunit alpha 1)
- PDX1 (pancreatic and duodenal homeobox 1)
- PF4 (platelet factor 4)
- PIGR (polymeric immunoglobulin receptor)
- PKLR (pyruvate kinase L/R)
- PTGS2 (prostaglandin-endoperoxide synthase 2)
- PTPN6 (protein tyrosine phosphatase non-receptor type 6)
- SF1 (splicing factor 1)
- SLC19A1 (solute carrier family 19 member 1)
- TCN2 (transcobalamin 2)
- TERT (telomerase reverse transcriptase)
- TGFB1 (transforming growth factor beta 1)
- TGFB2 (transforming growth factor beta 2)
- THBS1 (thrombospondin 1)
- TOP3A (DNA topoisomerase III alpha)
